Set: o6-benzylguanine CTD 00002624
Species: Homo sapiens
Database: Enrichr library DSigDB
Set type: genes related to a drug: targets, kinase assay hits, perturbation signatures and literature links
Resource: http://tanlab.ucdenver.edu/DSigDB/DSigDBv1.0/

Genes (17):
AGT, AOX1, CDKN1A, CDKN1B, CHEK1, CYP1A1, CYP1A2, CYP2C19, CYP3A4, DRD3, FECH, MGMT, MLH1, MSH2, PMS1, PMS2, TP53
